aortic valve hypoplasia
Mus musculus, Mouse Genome Informatics, Mammalian Phenotype annotations of single-gene genotypes

decrease in the number of normal cells in normal arrangement in the aortic valve, typically resulting in decreased size

Identifier: MP:0031567
Synonyms: aortic semi-lunar valve hypoplasia; aortic semilunar valve hypoplasia; hypoplastic aortic valve; left arterial valve hypoplasia; left semi-lunar valve hypoplasia; left semilunar valve hypoplasia
Parent terms: is a small aortic valve; is a semilunar valve hypoplasia

Genes whose perturbation gives this phenotype (2):
- b2b464Clo: b2b464Clo/b2b464Clo
- b2b635Clo: b2b635Clo/b2b635Clo
